Organism: Homo sapiens
Source: Harmonizome dataset Pathway Commons Protein-Protein Interactions
Set type: interacting protein
Association: protein-protein associations from low-throughput or high-throughput protein-protein interaction data
Measurement: association by data aggregation

Genes (518):
ABR, ACAP2, ACOT11, ACTN4, ADAM10, ADRM1, AGFG1, AGK, AHNAK, AIDA, AKT1S1, ANKRD11, ANKRD27, ANXA1, ANXA11, ANXA2, ANXA3, ANXA4, ANXA5, ANXA6, ANXA7, ANXA9, AP1G1, AP1M2, AP2A1,
AP2B1, AP3D1, AP3M1, ARAP1, ARCN1, ARF1, ARF4, ARHGAP35, ARHGAP8, ARHGEF10L, ARL1, ARL2, ARL6IP1, ARL8A, ASAH1, ASPSCR1, ATG5, ATG7, ATM, ATP6V0A1, ATP6V0C, ATP6V0D1, ATP6V1A, ATP6V1B1, ATP6V1B2,
ATP6V1C1, ATP6V1C2, ATP6V1D, ATP6V1E1, ATP6V1G1, ATP6V1H, BANF1, BAZ1A, BAZ1B, BCAP29, BCAP31, BCCIP, BET1, BIN1, BLOC1S5, BLOC1S6, CAB39, CACYBP, CADPS2, CALR, CANX, CASK, CCDC50, CCND1, CD63,
CD9, CDC42, CDC42BPB, CDC5L, CDIPT, CDK1, CDK4, CDK5, CENPV, CFL1, CHD3, CHD4, CHMP1A, CHMP1B, CHMP2A, CHMP2B, CHMP3, CHMP4B, CHMP5, CHP1, CISD2, CKAP5, CLINT1, CLTA, CLTC,
CNN2, CNPY3, COG3, COG4, COMMD3, COPB1, COPB2, COPE, COPG1, COPZ1, CPNE1, CPNE3, CSNK1A1, CSNK2A2, CTNNB1, CTNND1, CTSD, DCTN2, DCTN3, DGKK, DGKQ, DIAPH1, DIDO1, DNAJC13, DNAJC5,
DNAJC6, DNM2, DNMBP, DOCK1, DOCK5, DOCK6, DST, DUSP3, DYNC1H1, DYNC1I2, DYNC1LI2, ECSIT, EHD1, EHD4, EIF2B1, EIF2B2, EIF2B3, EIF2B4, EIF2B5, EIF2D, ELMO3, EPB41L2, EPHA2, EPS8, EPS8L2,
EPS8L3, ERGIC1, ERGIC3, ERLIN1, ERLIN2, EXOC1, EXOC2, EXOC3, EXOC4, EXOC5, EXOC6, EXOC7, EXOC8, FGD4, FLNB, FLOT1, FNBP1L, FRMPD3, FTH1, FTL, GAA, GBA1, GBF1, GDI2, GGH,
GIGYF2, GLYR1, GNA11, GNAI1, GNAI2, GNAI3, GNAS, GNB1, GOLIM4, GOLPH3, GOPC, GOSR1, GOSR2, GPRC5A, GRB2, GRIPAP1, GSK3B, HCFC1, HGS, HLA-C, HOOK1, HSPA1B, HSPA8, HTT, ILKAP,
IPCEF1, IQGAP1, IQGAP2, IQGAP3, IST1, JAK1, KIF1A, KIF20B, KIF2A, KIF4A, KIF5B, KIFC1, KLC1, KLC2, KLC4, LAMP1, LAMP2, LAMTOR1, LGMN, LGR5, LIN7C, LMO7, LRCH4, LRP10, MAD2L1,
MAP2K3, MAP2K4, MAPK1, MAPK14, MAPK3, MAPK7, MAPK8, MAPK8IP3, MAPKAPK3, MAPRE1, MARK2, MCM2, MITD1, MOSPD2, MTOR, MVP, MYH9, MYO1B, MYO1D, MYO3B, MYO7B, MYOF, NAPG, NCAPG, NCSTN,
NIBAN2, NRAS, NRBP1, NSF, NSMCE3, NUDC, NUP50, OSBP, OSBPL10, PDCD4, PDCD6, PDCD6IP, PDS5A, PDS5B, PGAM5, PHB1, PHB2, PHLDA3, PIK3C2B, PIK3R1, PIN1, PITPNA, PITPNB, PKN2, PKP4,
PLA2G4A, PLA2G4B, PLBD1, PLEC, PLEK2, PLEKHA2, PLEKHA5, PLEKHA7, PLEKHF2, PLEKHG3, PLEKHH1, PLIN3, PLS1, PPM1A, PPP1CA, PPP1CB, PPP1R7, PPP1R9B, PPP2CA, PPP4R3A, PPP5C, PRAF2, PRKAB1, PRKAG1, PRKAR2A,
PRKCD, PRKDC, PSEN1, PTK2, PTP4A1, PTPN1, PUM1, RAB10, RAB11B, RAB13, RAB14, RAB17, RAB18, RAB19, RAB1A, RAB21, RAB22A, RAB23, RAB2A, RAB33B, RAB35, RAB3GAP1, RAB43, RAB5A, RAB5B,
RAB5C, RAB6A, RAB7A, RAB8A, RAB9A, RABAC1, RABEP1, RABL3, RABL6, RAC1, RACGAP1, RACK1, RALA, RALB, RAN, RANBP1, RANBP17, RANGAP1, RAP1A, RAP1GDS1, RAP2B, RAPGEF4, RASL11A, RBX1, RHEB,
RHOA, RHOT1, RHOT2, RIF1, RIMS1, RINT1, RMND1, RPS6KA5, RRAS, RRAS2, RSF1, RSU1, RTN3, S100A11, SACM1L, SAR1A, SCAMP1, SCAMP2, SCAMP3, SCARB2, SCFD1, SCFD2, SCP2, SDF4, SEC22B,
SEC23A, SEC31A, SEC61A1, SEC61B, SEL1L, SEPTIN10, SEPTIN11, SEPTIN14, SEPTIN2, SEPTIN7, SEPTIN8, SEPTIN9, SERPINA3, SFT2D3, SGK3, SH3D19, SHB, SIGMAR1, SKP1, SLC25A33, SLC30A9, SLC35F6, SMAD2, SMAD4, SMC1A,
SMC2, SMC3, SMC4, SNAP23, SNAP25, SNAP29, SNF8, SNPH, SNX1, SNX12, SNX13, SNX14, SNX2, SNX3, SNX4, SNX5, SPECC1L, SPTBN1, STAG1, STAM, STAMBPL1, STARD10, STARD5, STAT1, STAT3,
STEAP3, STOM, STOML2, STX12, STX16, STX17, STX18, STX1A, STX3, STX4, STX5, STX6, STX7, STX8, STXBP2, STXBP3, SWAP70, SYK, SYNE2, SYNJ2BP, TACSTD2, TAGLN2, TAP1, TAP2, TBC1D4,
TEC, TFRC, TJP1, TJP2, TLN1, TLN2, TM9SF1, TMED10, TMEM192, TMOD3, TNFAIP8, TOM1, TP53BP2, TPX2, TRAPPC3, TRAPPC4, TRIM24, TRIM28, TRRAP, TXLNA, TXLNG, UBC, UCHL3, UHRF1, ULK3,
UNC93B1, URGCP, USE1, USH1C, USP8, USP9X, VAC14, VAMP2, VAMP3, VAMP8, VAPA, VAPB, VASP, VAV2, VIPAS39, VPS16, VPS18, VPS25, VPS26A, VPS28, VPS29, VPS33A, VPS33B, VPS35, VPS36,
VPS37B, VPS4A, VPS4B, VPS51, VTA1, VTI1A, VTI1B, WASF2, WASHC2A, WASL, XPO4, XPO7, XPOT, ZFPL1, ZFYVE1, ZW10, ZWILCH, ZWINT

Gene list: VAMP7
vesicle-associated membrane protein 7. This gene encodes a transmembrane protein that is a member of the soluble N-ethylmaleimide-sensitive factor attachment protein receptor (SNARE) family. The encoded protein localizes to late endosomes and lysosomes and is involved in the fusion of transport vesicles to their target membranes. Alternate splicing results in multiple transcript variants.[provided by RefSeq, Jun 2010] (NCBI Entrez Gene Database, 6845)
Link: http://www.ncbi.nlm.nih.gov/gene/6845
